Compound: PD226428
Species: Homo sapiens
Database: Probes & Drugs

Targets (10):
- ALDH1A1 (aldehyde dehydrogenase 1 family member A1): biochemical pActivity 4.6
- CASP1 (caspase 1): biochemical pActivity 5.5
- CASP7 (caspase 7): biochemical pActivity 5.6
- GAA (alpha glucosidase): biochemical pActivity 4.45
- GLA (galactosidase alpha): biochemical pActivity 4.4
- HPGD (15-hydroxyprostaglandin dehydrogenase): biochemical pActivity 4.6
- HSD17B10 (hydroxysteroid 17-beta dehydrogenase 10): biochemical pActivity 4.55
- KDM4E (lysine demethylase 4E): biochemical pActivity 5.15
- MEX-5: biochemical pActivity 4.34
- POS-1: biochemical pActivity 4.39
